Organism: Macaca mulatta
Source: Gene Ontology annotations
Aspect: cellular component
Evidence codes: IEA electronic annotation

Genes annotated directly: part of, IEA (7):
ELAC2, HSD17B10, RPP14, RPP21, TRMT10C, TSN, TSNAX

Further genes annotated to more specific terms (33):
RMP64 RPP25L RPP30 RPP40 RPP38 MDN1 AGO4 DICER1 TSEN34 TSEN54 POP5 LAS1L TARBP2 POP1 TEX10 CLP1 POP7 POP4 DHX9 AGO1 AGO3 SENP3 DROSHA DGCR8 TSEN15
PRKRA AGO2 PELP1 TSEN2 WDR18 NOL9 A0A5F7ZI87 PRORP

GO term: endoribonuclease complex
A protein complex which is capable of endoribonuclease activity.
Identifier: GO:1902555
Parent terms: is a endonuclease complex
Child terms with annotated genes: ribonuclease MRP complex (9); tRNA-intron endonuclease complex (5); ribonuclease P complex (12); RISC-loading complex (9); Las1 complex (1); rixosome complex (7); ribonuclease III complex (2)
